microRNA set: LEMD3
Species: Homo sapiens
Database: miEAA, miRTarBase mature

microRNAs (6):
- hsa-miR-1-3p
- hsa-miR-10a-5p
- hsa-miR-10b-5p
- hsa-miR-155-5p
- hsa-miR-22-3p
- hsa-miR-335-5p
